Moxifloxacin hydrochloride
Homo sapiens, DSigDB

Evidence: text mining of abstracts

Genes named with it (14):
- RHO (rhodopsin): PMID 23430175, 23654355, 21169530, 22304496, 23249386, 20130687
- NPAT (nuclear protein, coactivator of histone transcription): PMID 23331222, 22350254, 20000862, 21659628, 20358442, 21615886
- BBS9 (Bardet-Biedl syndrome 9): PMID 23762598, 22024393, 20045276, 24031955, 21612150, 24808668
- HSPD1 (heat shock protein family D (Hsp60) member 1): PMID 22930638, 21958147, 21482895, 24932856, 21880973
- PLXNA3 (plexin A3): PMID 21769821, 23113827, 23103177, 22423655, 24762681
- PR@: PMID 20220748, 23803533, 24439975, 25105088, 23611569, 23639348
- SLC9A6 (solute carrier family 9 member A6): PMID 22841282, 22210757, 21186193, 20874668, 20622603, 24510081
- AZI2 (5-azacytidine induced 2): PMID 21511046, 22301615, 21263053, 20597000, 20226332
- KSR1 (kinase suppressor of ras 1): PMID 20640867, 23724629, 22306239, 20105075, 20456453, 22521692
- INS (insulin): PMID 21961484, 23358329, 22775199, 23948133, 24284031
- TNF (tumor necrosis factor): PMID 23183272, 19756636, 20566208, 20514598, 22616553, 22392826
- GLI2 (GLI family zinc finger 2): PMID 21135179, 21186193, 22985883, 21764262, 22564838, 21781510
- ARCN1 (archain 1 coat protein complex I subunit delta): PMID 22749710, 20368907, 23343427, 23882354, 21760724, 20211751
- TPM3 (tropomyosin 3): PMID 20493593, 21989627, 24877086, 22152119, 23705640
